# mitochondrial DNA depletion syndrome 2

Organism: Rattus norvegicus
Source: Rat Genome Database disease ontology annotations
Evidence codes: ISO sequence orthology; ISS sequence or structural similarity

A mitochondrial DNA depletion syndrome that is characterized by childhood onset of muscle weakness associated with depletion of mtDNA in skeletal muscle, and has material basis in autosomal recessive inheritance of homozygous or compound heterozygous mutation in the mitochondrial thymidine kinase gene on chromosome 16q21.

Genes annotated directly (1):
- Tk2 (thymidine kinase 2): ISO from OMIM; ISO from ClinVar PMID:11687801; ISS from MouseDO

Identifier: DOID:0080120
Synonyms: mitochondrial DNA depletion myopathy, TK2-related; mitochondrial DNA depletion syndrome 2 (myopathic type); MTDPS2; TK2-related mitochondrial DNA depletion syndrome, myopathic form
Parent terms: is a autosomal recessive disease; is a Mitochondrial DNA Depletion Syndrome, Myopathic Form
